Organism: Homo sapiens
Source: Enrichr library GTEx Tissues V8 2023
Set type: genes expressed above or below average in a tissue or tissue sample
Resource: https://gtexportal.org/home/

Up-regulated or higher (71):
ABCB5, ABCC11, ADGRD2, AFP, ALX4, ANKRD30A, ANO1, ARHGEF38, ATP13A5, AUTS2, CCL28, CITED4, CLDN8, CMTM7, CRACR2B, CX3CL1, CYP4Z1, DEFB132, ELF3, ELF5, ETV3L, GABRP, GJC3, GSC, HCAR1,
IL17RD, IL22RA2, INHBB, IRX1, IRX2, IRX3, IRX5, KIT, LAMC2, LMX1B, MAML2, MMP7, MRGPRX3, MUCL1, NAALADL2, NFIB, NFKBIZ, NTN4, OVCH2, OXTR, PI15, PLEKHS1, RUNX1, SAV1, SCGB1D2,
SCGB2A1, SCGB2A2, SCUBE2, SERHL2, SFRP1, SLC28A3, SLC39A6, SPINK8, STAC2, TANK, TBC1D9, TFAP2B, TFAP2C, TIGD2, TNN, TRPS1, TSHZ2, UGT2B11, VGLL1, VTCN1, ZNF552

Gene list: Breast - Mammary Tissue Female 50-59
